Transcription factor: ZNF491 (zinc finger protein 491)
Species: Homo sapiens
Database: TFLink, small- and large-scale evidence

Targets (6):
- F12 (coagulation factor XII)
- IFI44L (interferon induced protein 44 like)
- TLK2 (tousled like kinase 2)
- GCHFR (GTP cyclohydrolase I feedback regulator)
- GRK6 (G protein-coupled receptor kinase 6)
- VWA7 (von Willebrand factor A domain containing 7)
